Organism: Gallus gallus
Source: Gene Ontology annotations
Aspect: cellular component
Evidence codes: IBA biological aspect of ancestor; IEA electronic annotation

Genes annotated directly (2):
- SKIV2L2 (Ski2 like RNA helicase 2): colocalizes with, IEA
- C1D (C1D nuclear receptor corepressor): part of, IBA

Genes annotated directly: part of, IEA (9):
DIS3L EXOSC1 EXOSC10 EXOSC2 EXOSC3 EXOSC5 EXOSC6 EXOSC8 EXOSC9

Further genes annotated to more specific terms (2):
DIS3, NVL

GO term: exosome (RNase complex)
A ribonuclease complex that has 3-prime to 5-prime exoribonuclease activity and possibly endoribonuclease activity, producing 5-prime-phosphomonoesters. Participates in a multitude of cellular RNA processing and degradation events preventing nuclear export and/or translation of aberrant RNAs. Restricted to processing linear and circular single-stranded RNAs (ssRNA) only. RNAs with complex secondary structures may have to be unwound or pre-processed by co-factors prior to entering the complex, esp if the 3-prime end is structured.
Identifier: GO:0000178
Synonyms: exosome (ribonucleasease complex); exosome multienzyme ribonuclease complex
Parent terms: is a exoribonuclease complex; part of intracellular anatomical structure
Child terms with annotated genes: nuclear exosome (RNase complex) (10); cytoplasmic exosome (RNase complex) (8)
